# Lymphoma_Cassinelli09_24genes

Organism: Homo sapiens
Source: GeneSigDB
Tissue: Lymphoma
Study organism: Human
Platform: affy_U133A
Source paper: PMID 19555670, Table2a1

Table 2a Twenty-four up-regulated probes in KMS11 upon 15h RPI-1-treatment  ordered by gene name

Genes (18):
CDKN1A, EIF1, H1-10, H1-2, H2AC19, H2AC6, H2AC8, H2BC12, H3C10, H3C4, H3C8, HSPA1B, HSPA6, JUND, PPP1R15A, RGS2, RGS5, SAT1
